microRNA set: positive regulation of integrin biosynthetic process (GO:0045726)
Species: Rattus norvegicus
Database: miEAA, GO Annotations indirect mature

microRNAs (1):
- rno-miR-200a-3p
